BMP signaling pathway involved in renal system segmentation (GO:0061151)
Homo sapiens, miEAA, GO Annotations indirect mature

microRNAs (1):
- hsa-let-7i-5p
